Term: ICD10:I879
Species: Homo sapiens
Database: DISEASES (Jensen lab), knowledge channel; confidence from 1 to 5

Genes annotated directly (1):
- TEK (TEK receptor tyrosine kinase): confidence 5, MedlinePlus
